Organism: Candida albicans SC5314
Source: Gene Ontology annotations
Aspect: biological process
Evidence codes: IBA biological aspect of ancestor

Genes annotated directly: involved in, IBA (7):
CAALFM_C100460WA, TIM12, TIM9, TIM10, TOM70, TIM13, TIM22

GO term: protein insertion into mitochondrial inner membrane
The processes mediating the insertion of proteins into the mitochondrial inner membrane. Mitochondrial inner membrane proteins can get inserted from the cytosol, by crossing the outer membrane and being guided by an inner membrane translocase complex into their final destination in the inner membrane. Some proteins present in the intermembrane space can get inserted into the inner mitochondrial membrane. Finally, some proteins are inserted into the inner membrane from the matrix side of the membrane.
Identifier: GO:0045039
Synonyms: mitochondrial inner membrane protein import; protein import into mitochondrial inner membrane; protein transport into mitochondrial inner membrane
Parent terms: is a inner mitochondrial membrane organization; is a mitochondrial protein import pathway
